Relations of Homo sapiens DERA in curated interaction databases, through Pathway Commons

DERA interacts with AGL (BioGRID) [PMID 26344197]; ALDH16A1 (IntAct/BioGRID) [PMID 22863883, 26344197, 32296183, 33961781, 35271311]; ALDH1B1 (BioGRID) [PMID 35831314]; ARMT1 (BioGRID) [PMID 26344197]; ASPSCR1 (BioGRID) [PMID 26344197]; ATIC (BioGRID) [PMID 26344197]; BCAR1 (BioGRID) [PMID 33001583]; CALCOCO2 (BioGRID) [PMID 33545068]; CBS (BioGRID) [PMID 22863883]; CEP192 (IntAct) [PMID 35709258]; CEP63 (IntAct) [PMID 35709258]; CYLD (BioGRID) [PMID 31067453]; DLGAP4 (BioGRID) [PMID 33961781]; ERBB2 (IntAct) [PMID 34591642]; ERP29 (IntAct/BioGRID) [PMID 28514442, 33961781]; FSCN1 (BioGRID) [PMID 31298480]; GSX1 (BioGRID) [PMID 33961781]; HSF2 (IntAct/BioGRID) [PMID 32296183]; LANCL1 (IntAct/BioGRID) [PMID 26186194, 28514442, 33961781]; MAGIX (BioGRID) [PMID 26186194]; NCAPD3 (IntAct) [PMID 29028794]; NEK6 (BioGRID) [PMID 22939629]; NUDCD1 (IntAct) [PMID 29021621]; OAT (BioGRID) [PMID 35831314]; PAAF1 (IntAct/BioGRID) [PMID 17353931].
DERA interacts with PCMT1 (IntAct/BioGRID) [PMID 26186194, 28514442, 33961781]; PITRM1 (BioGRID) [PMID 35831314]; PNP (BioGRID) [PMID 26344197]; PNPO (BioGRID) [PMID 26344197]; PPIL1 (IntAct/BioGRID) [PMID 28514442, 33961781]; PRKN (BioGRID) [PMID 35256949]; RPN2 (BioGRID) [PMID 36168628]; TLR1 (IntAct/BioGRID) [PMID 28514442, 33961781]; TRIM67 (BioGRID) [PMID 36215168]; TYMP (BioGRID) [PMID 26344197]; ZRANB1 (BioGRID) [PMID 35944360].